Organism: Mus musculus
Source: Mouse Genome Informatics, Mammalian Phenotype annotations of single-gene genotypes

Genes whose perturbation gives this phenotype (20):
- Abca3 (ATP-binding cassette, sub-family A member 3): Abca3<tm1Nina>/Abca3<tm1Nina> PMID:17267394
- Adam17 (a disintegrin and metallopeptidase domain 17): Adam17<tm1Imx>/Adam17<tm1Imx> PMID:11254358
- Atp23 (ATP23 metallopeptidase and ATP synthase assembly factor homolog): Atp23<em1Cya>/Atp23<em1Cya> PMID:35682694
- Bclaf1 (BCL2-associated transcription factor 1): Bclaf1<tm1Raz>/Bclaf1<tm1Raz> PMID:19008920
- Bmper (BMP-binding endothelial regulator): Bmper<tm1Cpat>/Bmper<+> PMID:19221194
- Celsr1 (cadherin, EGF LAG seven-pass G-type receptor 1): Celsr1<Crsh>/Celsr1<Crsh> PMID:20223754
- Cilk1 (ciliogenesis associated kinase 1): Cilk1<tm1.1Zfu>/Cilk1<tm1.1Zfu> PMID:28380258
- Cyld (CYLD lysine 63 deubiquitinase): Cyld<tm1.1Gmos>/Cyld<tm1.1Gmos> PMID:19412431
- Dph1 (diphthamide biosynthesis 1): Dph1<tm1Bhr>/Dph1<tm1Bhr> PMID:14744934; Dph1<tm2Bhr>/Dph1<tm2Bhr> PMID:14744934
- Fen1 (flap structure specific endonuclease 1): Fen1<tm1Bhsh>/Fen1<tm1Bhsh> PMID:17283043
- Fgf18 (fibroblast growth factor 18): Fgf18<tm1Sjt>/Fgf18<tm1Sjt> PMID:15336546
- Gli2 (GLI-Kruppel family member GLI2): Gli2<tm1Alj>/Gli2<tm1Alj> PMID:9731531
- Hat1 (histone aminotransferase 1): Hat1<tm1.1Mrpa>/Hat1<tm1.1Mrpa> PMID:23754951
- Hopx (HOP homeobox): Hopx<tm1.1Joe>/Hopx<tm1.1Joe> PMID:16510470
- Lamc1 (laminin, gamma 1): Lamc1<tm1Umr>/Lamc1<tm1Umr> PMID:12015298
- Nfib (nuclear factor I/B): Nfib<tm1Hsch>/Nfib<+> PMID:11850179
- Pthlh (parathyroid hormone-like peptide): Pthlh<tm1Hmk>/Pthlh<tm1Hmk> PMID:15162506
- Ptk7 (PTK7 protein tyrosine kinase 7): Ptk7<chz>/Ptk7<chz> PMID:20704721
- Tgfb3 (transforming growth factor, beta 3): Tgfb3<tm1Jhg>/Tgfb3<tm1Jhg> PMID:10600892
- Vangl2 (VANGL planar cell polarity 2): Vangl2<Lp>/Vangl2<Lp> PMID:20223754

Phenotype: thick lung-associated mesenchyme
increased thickness of the mesenchymal cell layer due to delay or failure of the mesenchymal compartment to thin down during the late stages of embryonic lung development
Identifier: MP:0011143
Synonyms: expanded lung mesenchyme; thick pulmonary mesenchyme; thickened lung mesenchyme
Parent terms: is a abnormal lung development
